Dermal fibroblast, Skin
Mus musculus, CellMarker 2.0

Cell Ontology: CL:0002551
Papers: Skin fibrosis. Identification and isolation of a dermal lineage with intrinsic fibrogenic potential. Science (New York, N.Y.) 2015 (PMID 25883361)
Tissue: Skin
Condition: normal

Marker genes (1):
- Dpp4 (dipeptidylpeptidase 4): experiment (PMID 25883361)
